Organism: Homo sapiens
Source: miEAA, miRTarBase mature

microRNAs (58):
hsa-miR-615-3p hsa-miR-527 hsa-miR-449b-5p hsa-miR-3137 hsa-miR-6788-5p hsa-miR-6731-5p hsa-miR-449a hsa-miR-15a-5p hsa-miR-16-5p hsa-miR-6838-5p hsa-miR-1233-5p hsa-miR-2278 hsa-miR-30c-1-3p hsa-miR-1-3p hsa-miR-19b-3p hsa-miR-6778-5p hsa-miR-132-3p hsa-miR-1324 hsa-miR-6770-5p hsa-miR-6878-5p hsa-miR-589-5p hsa-miR-4524b-3p hsa-miR-128-3p hsa-miR-6735-5p hsa-miR-193b-3p
hsa-miR-4468 hsa-miR-7843-5p hsa-miR-4524b-5p hsa-miR-34c-5p hsa-miR-6879-5p hsa-miR-4251 hsa-miR-383-3p hsa-miR-497-5p hsa-miR-18a-5p hsa-miR-194-3p hsa-miR-335-5p hsa-miR-2276-5p hsa-miR-503-5p hsa-miR-19a-3p hsa-miR-424-5p hsa-miR-4735-3p hsa-miR-4632-5p hsa-miR-3166 hsa-miR-15b-5p hsa-miR-3120-3p hsa-miR-6501-3p hsa-miR-20b-3p hsa-miR-922 hsa-miR-1253 hsa-miR-34a-5p
hsa-miR-30c-2-3p hsa-miR-8085 hsa-miR-518a-5p hsa-miR-646 hsa-miR-195-5p hsa-miR-18b-5p hsa-miR-4436b-3p hsa-miR-4524a-5p

microRNA set: SEC61A1
